Set: soy
Species: Homo sapiens
Database: Harmonizome dataset GeneRIF Biological Term Annotations
Set type: biological term
Association: gene-biological term associations from literature-supported statements describing functions of genes
Measurement: association by literature curation

Genes (31):
- ABCG5 (ATP binding cassette subfamily G member 5)
- APOA1 (apolipoprotein A1)
- APOE (apolipoprotein E)
- AR (androgen receptor)
- BRCA1 (BRCA1 DNA repair associated)
- BRCA2 (BRCA2 DNA repair associated)
- CCL2 (C-C motif chemokine ligand 2)
- CDKN2A (cyclin dependent kinase inhibitor 2A)
- COMT (catechol-O-methyltransferase)
- CRP (C-reactive protein)
- CXCL8 (C-X-C motif chemokine ligand 8)
- CYP1A1 (cytochrome P450 family 1 subfamily A member 1)
- CYP1B1 (cytochrome P450 family 1 subfamily B member 1)
- ESR2 (estrogen receptor 2)
- FASN (fatty acid synthase)
- GSTP1 (glutathione S-transferase pi 1)
- HSD17B1 (hydroxysteroid 17-beta dehydrogenase 1)
- IL10 (interleukin 10)
- LEP (leptin)
- MGMT (O-6-methylguanine-DNA methyltransferase)
- NFKB1 (nuclear factor kappa B subunit 1)
- RARA (retinoic acid receptor alpha)
- RASSF1 (Ras association domain family member 1)
- SELE (selectin E)
- SERPINB9 (serpin family B member 9)
- SERPINE1 (serpin family E member 1)
- TGFB1 (transforming growth factor beta 1)
- THRB (thyroid hormone receptor beta)
- TLR4 (toll like receptor 4)
- TOP2A (DNA topoisomerase II alpha)
- UGT1A1 (UDP glucuronosyltransferase family 1 member A1)
